Organism: Homo sapiens
Source: Enrichr library DSigDB
Set type: genes related to a drug: targets, kinase assay hits, perturbation signatures and literature links
Resource: http://tanlab.ucdenver.edu/DSigDB/DSigDBv1.0/

Genes (20):
HTR3A MBP STAT6 CXCL8 F8 PLA2G4A ABCB1 CFTR AR GFAP NFE2L2 FCER2 CYP3A4 ABCG2 IL4R NR3C1 IL4 JAK1 PLA1A VWF

Gene set: methylprednisolone CTD 00006322
